IL5
Homo sapiens, NetPath, Enrichment Map gene sets

Genes (37):
- ALOX5 (arachidonate 5-lipoxygenase)
- UNC119 (unc-119 lipid binding chaperone)
- PTK2B (protein tyrosine kinase 2 beta)
- RPS6KA1 (ribosomal protein S6 kinase A1)
- RAPGEF1 (Rap guanine nucleotide exchange factor 1)
- JAK1 (Janus kinase 1)
- PTPN11 (protein tyrosine phosphatase non-receptor type 11)
- NFKBIA (NFKB inhibitor alpha)
- YWHAZ (tyrosine 3-monooxygenase/tryptophan 5-monooxygenase activation protein zeta)
- GSK3A (glycogen synthase kinase 3 alpha)
- SOX4 (SRY-box transcription factor 4)
- HCLS1 (hematopoietic cell-specific Lyn substrate 1)
- GRB2 (growth factor receptor bound protein 2)
- ATF2 (activating transcription factor 2)
- STAT3 (signal transducer and activator of transcription 3)
- SHC1 (SHC adaptor protein 1)
- IL5 (interleukin 5)
- MAPK14 (mitogen-activated protein kinase 14)
- SYK (spleen associated tyrosine kinase)
- SOS1 (SOS Ras/Rac guanine nucleotide exchange factor 1)
- LYN (LYN proto-oncogene, Src family tyrosine kinase)
- STAT1 (signal transducer and activator of transcription 1)
- JUN (Jun proto-oncogene, AP-1 transcription factor subunit)
- CRKL (CRK like proto-oncogene, adaptor protein)
- CBL (Cbl proto-oncogene)
- RAF1 (Raf-1 proto-oncogene, serine/threonine kinase)
- HRAS (HRas proto-oncogene, GTPase)
- BAX (BCL2 associated X, apoptosis regulator)
- FOXO3 (forkhead box O3)
- GSK3B (glycogen synthase kinase 3 beta)
- SOCS1 (suppressor of cytokine signaling 1)
- IL5RA (interleukin 5 receptor subunit alpha)
- MAP2K2 (mitogen-activated protein kinase kinase 2)
- NFKB1 (nuclear factor kappa B subunit 1)
- STAT5B (signal transducer and activator of transcription 5B)
- IL2RB (interleukin 2 receptor subunit beta)
- SDCBP (syndecan binding protein)
